Set: dipetalonemiasis
Species: Homo sapiens
Database: Harmonizome dataset DISEASES Text-mining Gene-Disease Association Evidence Scores
Description: A filariasis that is a zoonotic infection caused by the nematode of the genus Dipetalonema, which is transmitted accidentally to humans from porcupines, beavers and other mammals by mosquitoes. The adult worms live subcutaneously or in body cavities or in the eyes of humans. Dead worms cause hypersensitivity necrosis with eosinophils, followed by granulomatous reaction and fibrosis. (Human Disease Ontology, DOID_14422)
Set type: disease
Association: gene-disease associations from automated text-mining of biomedical literature
Measurement: association by text-mining

Genes (1):
ALB
